Gene list: PMC9327741-Table 1.xlsx-Table S4 UP By IL-6-Unnamed 5
Species: Homo sapiens
Database: Enrichr library Rummagene signatures
Study: PMC9327741
Set type: gene sets mined from supplementary tables of open-access papers
Resource: https://rummagene.com/

Labelled up (29):
- RFC2 (replication factor C subunit 2)
- GREM2 (gremlin 2, DAN family BMP antagonist)
- RNF213 (ring finger protein 213)
- OSM (oncostatin M)
- SLC26A11 (solute carrier family 26 member 11)
- PPIL1 (peptidylprolyl isomerase like 1)
- TPST2 (tyrosylprotein sulfotransferase 2)
- SOCS1 (suppressor of cytokine signaling 1)
- DLK2 (delta like non-canonical Notch ligand 2)
- CLIP2 (CAP-Gly domain containing linker protein 2)
- IL2RB (interleukin 2 receptor subunit beta)
- FURIN (furin, paired basic amino acid cleaving enzyme)
- CDK1 (cyclin dependent kinase 1)
- FSD1L (fibronectin type III and SPRY domain containing 1 like)
- ZNF506 (zinc finger protein 506)
- ZNF486 (zinc finger protein 486)
- SLC39A10 (solute carrier family 39 member 10)
- SGK1 (serum/glucocorticoid regulated kinase 1)
- KIAA0040 (KIAA0040)
- ZNF722 (zinc finger protein 722)
- STAT3 (signal transducer and activator of transcription 3)
- GPR19 (G protein-coupled receptor 19)
- CATSPERB (catsper channel auxiliary subunit beta)
- NOL10 (nucleolar protein 10)
- ADAM19 (ADAM metallopeptidase domain 19)
- RBKS (ribokinase)
- ZNF679 (zinc finger protein 679)
- ZNF735 (zinc finger protein 735)
- PHTF1 (putative homeodomain transcription factor 1)
